miR-134-5p (seed GUGACUG)
Homo sapiens, TargetScanHuman 8.0

Members: hsa-miR-134-5p UGUGACUGGUUGACCAGAGGGG; hsa-miR-3118 UGUGACUGCAUUAUGAAAAUUCU

Method: default predictions from seed matches in 3' UTRs; a lower score predicts stronger repression

Cumulative weighted context++ score -0.4 or lower (11):
LVRN CLEC1A YWHAZ SSBP2 PPP1R7 TCF21 NDE1 ARL4D ZMAT5 RAN GRPEL2

Score from -0.4 to -0.2 (59):
AC138655.1 ANGPTL4 AWAT1 B3GNT9 C6orf120 CALCOCO2 CASP8 CDON CEP128 CEP41 CPS1 DNAAF9 DPH2 DTD2 EIF3F EIF3J ENDOD1 ERMP1 EXD1 FAM168B FASTK FOXP2 FYTTD1 GGCX GNAO1
GRIK2 HABP4 HAS2 HDAC5 IDH3A KCNK12 KDM2A KLHL14 LSM12 LTB MAT2A MBNL1 MED13 MOSPD1 MRFAP1 NDFIP2 NIPA1 NRIP1 PATZ1 PDCD7 PHF24 RABEP1 RAD51 RHOQ SLC46A1
SLC4A4 SMIM12 SMU1 SRRM4 STK40 TAB1 TMEM248 TSC22D1 ZNF713

Score weaker than -0.2, or not scored (127):
- AFF3 (ALF transcription elongation factor 3)
- PLXNC1 (plexin C1)
- CEP85L (centrosomal protein 85L)
- ZNF646 (zinc finger protein 646)
- SH2B3 (SH2B adaptor protein 3)
- MSH6 (mutS homolog 6)
- GRIK3 (glutamate ionotropic receptor kainate type subunit 3)
- PHF8 (PHD finger protein 8)
- CREB1 (cAMP responsive element binding protein 1)
- BCKDK (branched chain keto acid dehydrogenase kinase)
- P2RY2 (purinergic receptor P2Y2)
- MBNL3 (muscleblind like splicing regulator 3)
- DYNC1LI2 (dynein cytoplasmic 1 light intermediate chain 2)
- CISD3 (CDGSH iron sulfur domain 3)
- RPAP2 (RNA polymerase II associated protein 2)
- CDK13 (cyclin dependent kinase 13)
- WWC1 (WW and C2 domain containing 1)
- MLXIP (MLX interacting protein)
- ZBTB20 (zinc finger and BTB domain containing 20)
- ASXL2 (ASXL transcriptional regulator 2)
- ELFN2 (extracellular leucine rich repeat and fibronectin type III domain containing 2)
- SYT11 (synaptotagmin 11)
- TMEM184A (transmembrane protein 184A)
- TMOD1 (tropomodulin 1)
- TULP1 (TUB like protein 1)
- TMEM229B (transmembrane protein 229B)
- HPSE2 (heparanase 2 (inactive))
- IQSEC2 (IQ motif and Sec7 domain ArfGEF 2)
- KAT7 (lysine acetyltransferase 7)
- KLLN (killin, p53 regulated DNA replication inhibitor)
- NHS (NHS actin remodeling regulator)
- RBM22 (RNA binding motif protein 22)
- HNMT (histamine N-methyltransferase)
- GATC (glutamyl-tRNA amidotransferase subunit C)
- KCMF1 (potassium channel modulatory factor 1)
- TBX20 (T-box transcription factor 20)
- PIK3CA (phosphatidylinositol-4,5-bisphosphate 3-kinase catalytic subunit alpha)
- BNC2 (basonuclin zinc finger protein 2)
- SLC30A4 (solute carrier family 30 member 4)
- MYL9 (myosin light chain 9)
- BICRA (BRD4 interacting chromatin remodeling complex associated protein)
- RIMKLA (ribosomal modification protein rimK like family member A)
- CNTN2 (contactin 2)
- ITGA9 (integrin subunit alpha 9)
- PSD3 (pleckstrin and Sec7 domain containing 3)
- KDM5A (lysine demethylase 5A)
- EIF5A2 (eukaryotic translation initiation factor 5A2)
- MAGIX (MAGI family member, X-linked)
- JAKMIP2 (janus kinase and microtubule interacting protein 2)
- SEC62 (SEC62 preprotein translocation factor)
- PAWR (pro-apoptotic WT1 regulator)
- CAND1 (cullin associated and neddylation dissociated 1)
- EPB41L5 (erythrocyte membrane protein band 4.1 like 5)
- ZNF618 (zinc finger protein 618)
- NSUN5 (NOP2/Sun RNA methyltransferase 5)
- MYCBP (MYC binding protein)
- KMT2D (lysine methyltransferase 2D)
- CAPN7 (calpain 7)
- FAM168A (family with sequence similarity 168 member A)
- PIANP (PILR alpha associated neural protein)
- TRIM44 (TRIM family member 44)
- LRRC28 (leucine rich repeat containing 28)
- NCBP3 (nuclear cap binding subunit 3)
- ZMAT2 (zinc finger matrin-type 2)
- STK4 (serine/threonine kinase 4)
- SMAD6 (SMAD family member 6)
- ZBTB10 (zinc finger and BTB domain containing 10)
- SLIT3 (slit guidance ligand 3)
- MAT2B (methionine adenosyltransferase 2 non-catalytic beta subunit)
- LRRC14 (leucine rich repeat containing 14)
- SRSF2 (serine and arginine rich splicing factor 2)
- CTTNBP2NL (CTTNBP2 N-terminal like)
- BDNF (brain derived neurotrophic factor)
- CDR1 (cerebellar degeneration related 1)
- SCAMP1 (secretory carrier membrane protein 1)
- TRIQK (triple QxxK/R motif containing)
- CCDC180 (coiled-coil domain containing 180)
- SPATS2L (spermatogenesis associated serine rich 2 like)
- INO80 (INO80 complex ATPase subunit)
- ABI2 (abl interactor 2)
- JADE2 (jade family PHD finger 2)
- MTHFD2 (methylenetetrahydrofolate dehydrogenase (NADP+ dependent) 2, methenyltetrahydrofolate cyclohydrolase)
- TNFRSF13C (TNF receptor superfamily member 13C)
- RASA2 (RAS p21 protein activator 2)
- MBTD1 (mbt domain containing 1)
- MLXIPL (MLX interacting protein like)
- TMEM184B (transmembrane protein 184B)
- DRP2 (dystrophin related protein 2)
- ADAMTS17 (ADAM metallopeptidase with thrombospondin type 1 motif 17)
- FTSJ3 (FtsJ RNA 2'-O-methyltransferase 3)
- ZNF462 (zinc finger protein 462)
- GLUD2 (glutamate dehydrogenase 2)
- GABRB1 (gamma-aminobutyric acid type A receptor subunit beta1)
- OSBP (oxysterol binding protein)
- GJC1 (gap junction protein gamma 1)
- IRAG1 (inositol 1,4,5-triphosphate receptor associated 1)
- TBX18 (T-box transcription factor 18)
- RALGPS1 (Ral GEF with PH domain and SH3 binding motif 1)
- RIMS2 (regulating synaptic membrane exocytosis 2)
- TM7SF2 (transmembrane 7 superfamily member 2)
- CTNNBL1 (catenin beta like 1)
- N4BP1 (NEDD4 binding protein 1)
- STX16 (syntaxin 16)
- HDX (highly divergent homeobox)
- MFHAS1 (multifunctional ROCO family signaling regulator 1)
- PCNP (PEST proteolytic signal containing nuclear protein)
- ALKBH1 (alkB homolog 1, histone H2A dioxygenase)
- PAX8 (paired box 8)
- FOSL2 (FOS like 2, AP-1 transcription factor subunit)
- ITGB8 (integrin subunit beta 8)
- GBX2 (gastrulation brain homeobox 2)
- AL020996.1
- TAT (tyrosine aminotransferase)
- ZFYVE9 (zinc finger FYVE-type containing 9)
- NEMP1 (nuclear envelope integral membrane protein 1)
- CCDC93 (CCC complex scaffolding subunit CCDC93)
- STAT5B (signal transducer and activator of transcription 5B)
- IRS4 (insulin receptor substrate 4)
- IRAK1 (interleukin 1 receptor associated kinase 1)
- RAB21 (RAB21, member RAS oncogene family)
- PAK3 (p21 (RAC1) activated kinase 3)
- PHLPP2 (PH domain and leucine rich repeat protein phosphatase 2)
- PTCHD4 (patched domain containing 4)
- AL021546.6
- KIRREL1 (kirre like nephrin family adhesion molecule 1)
- KMT5B (lysine methyltransferase 5B)
- KRAS (KRas proto-oncogene, GTPase)
